Gene list: PXA2
Organism: Saccharomyces cerevisiae
Source: YeastEnrichr library PPI Hubs BioGRID 2018
Set type: interaction partners of the named gene

Genes (54):
- ADE2 (phosphoribosylaminoimidazole carboxylase ADE2)
- ADH1 (alcohol dehydrogenase ADH1)
- AHP1 (thioredoxin peroxidase AHP1)
- ARC1 (Arc1p)
- ARF1 (Arf family GTPase ARF1)
- ATX1 (copper metallochaperone ATX1)
- BMH1 (14-3-3 family protein BMH1)
- CAM1 (translation elongation factor EF1B gamma)
- CCR4 (CCR4-NOT core exoribonuclease subunit CCR4)
- CHP1 (ribosome-associated Tef1p biogenesis chaperone CHP1)
- CYS4 (cystathionine beta-synthase CYS4)
- DAL81 (Dal81p)
- EFB1 (translation elongation factor 1 subunit beta)
- EGD2 (Egd2p)
- ENO2 (phosphopyruvate hydratase ENO2)
- FBA1 (fructose-bisphosphate aldolase FBA1)
- FPR4 (peptidylprolyl isomerase FPR4)
- GRX1 (dithiol glutaredoxin GRX1)
- GTT1 (bifunctional glutathione transferase/peroxidase)
- GUS1 (glutamate--tRNA ligase GUS1)
- HOM2 (aspartate-semialdehyde dehydrogenase)
- HYP2 (translation elongation factor eIF-5A)
- ISW1 (chromatin-remodeling ATPase ISW1)
- MOG1 (Ran GTPase-binding protein MOG1)
- MYO1 (myosin 1)
- NAB2 (mRNA-binding protein NAB2)
- PAB1 (polyadenylate-binding protein)
- PFY1 (profilin)
- PGK1 (phosphoglycerate kinase)
- PIL1 (lipid-binding protein PIL1)
- PXA1 (ATP-binding cassette long-chain fatty acid transporter PXA1)
- PXA2 (ATP-binding cassette long-chain fatty acid transporter PXA2)
- RTN1 (Rtn1p)
- SBP1 (Sbp1p)
- SEC27 (coatomer subunit beta')
- SGT2 (Sgt2p)
- SIN3 (transcriptional regulator SIN3)
- SMD1 (mRNA splicing protein SMD1)
- SOD1 (superoxide dismutase SOD1)
- SUI1 (translation initiation factor eIF1)
- TEF1 (translation elongation factor EF-1 alpha)
- TIF2 (translation initiation factor eIF4A)
- TIF3 (Tif3p)
- TMA22 (Tma22p)
- TOM1 (E3 ubiquitin-protein ligase TOM1)
- TPI1 (triose-phosphate isomerase TPI1)
- TPM2 (tropomyosin TPM2)
- TRX2 (thioredoxin TRX2)
- VBA4 (Vba4p)
- XRN1 (chromatin-binding exonuclease XRN1)
- YLR257W (uncharacterized protein)
- YLR361C-A (uncharacterized protein)
- YMR099C (glucose-6-phosphate 1-epimerase)
- ZUO1 (zuotin)
